# replicative senescence

Organism: Homo sapiens
Source: miEAA, miRPathDB GO Biological process mature

microRNAs (19):
hsa-miR-572, hsa-miR-1207-5p, hsa-miR-19b-3p, hsa-miR-148a-3p, hsa-miR-124-3p, hsa-miR-223-3p, hsa-miR-10b-5p, hsa-miR-663a, hsa-miR-505-5p, hsa-miR-138-5p, hsa-miR-181a-5p, hsa-miR-125a-5p, hsa-miR-22-3p, hsa-miR-4763-3p, hsa-miR-4531, hsa-miR-376c-3p, hsa-miR-145-5p, hsa-miR-26a-5p, hsa-miR-6074
